Organism: Homo sapiens
Source: miEAA, NPInter mature

microRNAs (47):
- hsa-miR-424-5p
- hsa-miR-379-3p
- hsa-miR-129-2-3p
- hsa-miR-491-3p
- hsa-miR-877-3p
- hsa-miR-331-3p
- hsa-miR-3139
- hsa-miR-30d-3p
- hsa-miR-744-3p
- hsa-miR-760
- hsa-miR-33b-3p
- hsa-miR-199a-5p
- hsa-miR-4676-3p
- hsa-miR-503-3p
- hsa-miR-15b-5p
- hsa-miR-4782-5p
- hsa-miR-520f-3p
- hsa-miR-195-3p
- hsa-miR-136-3p
- hsa-miR-28-3p
- hsa-miR-152-3p
- hsa-miR-103a-2-5p
- hsa-miR-892c-3p
- hsa-miR-33a-3p
- hsa-miR-30e-3p
- hsa-miR-328-3p
- hsa-miR-193b-3p
- hsa-miR-199b-5p
- hsa-miR-224-5p
- hsa-miR-339-5p
- hsa-miR-16-1-3p
- hsa-miR-3184-3p
- hsa-miR-382-5p
- hsa-miR-423-5p
- hsa-miR-1180-3p
- hsa-miR-30b-3p
- hsa-miR-452-3p
- hsa-miR-497-3p
- hsa-miR-219a-5p
- hsa-miR-615-3p
- hsa-miR-93-3p
- hsa-miR-214-5p
- hsa-miR-296-3p
- hsa-miR-9-5p
- hsa-miR-129-5p
- hsa-miR-25-3p
- hsa-miR-708-3p

microRNA set: PRRC2A
